Factor: DYRK1A (dual specificity tyrosine phosphorylation regulated kinase 1A)
Species: Homo sapiens
Database: ChIP-Atlas target genes
Method: ChIP-seq peaks within 1 kb of the transcription start site, averaged over public experiments; at most 1,000 genes are listed

Genes ranked by mean peak score (1000):
DENR, PTPN4, ASXL1, PPP4R3B, BTBD10, RPS11, PRDX1, ARF3, MARCHF7, TIPIN, ERCC6L2, QRICH1, STXBP4, COX11, HNRNPH3, LAMP1, PBLD, MAP2K2, TMEM209, ATF2, CDK12, TTC23, LRRC28, SKA3, MRPL57,
UHRF2, LUC7L2, ANKFY1, STYXL1, CHAF1A, CUL3, NAA35, TAS1R1, NOL9, ZBED11, SMIM10L1, PRH1-TAS2R14, IREB2, PUF60, DRC4, SLC25A11, RNF167, MAPK14, COPB2, RPL12, LRSAM1, RPL10A, TUBGCP5, MATR3, CDC5L,
AKAP11, COQ9, CIAPIN1, MAD1L1, WDR73, EIF5, ZCCHC14, SPAG16, RPS19, SLC15A4, RICTOR, PURA, NCAPG, NOP14, GRK4, CCT8, SMG5, NCOA4, MBTPS1, FSIP1, PSMD5, SLC25A4, RFC5, AKAP1, NDUFS7,
SCAMP5, SUPT5H, EFHC1, ETFA, RELCH, PIGN, POLDIP3, ZKSCAN2, SEC62, DNAJC27, ECHS1, COASY, RPL27A, TMCO1, SEPTIN7, UBR3, EHD1, GLCE, NAA38, CYB5D1, CD2AP, BANP, NOL11, TAOK1, MMS22L,
HERC1, RAB11A, CFAP70, SRCAP, LOC730183, MRPS7, GGA3, ZZZ3, ICMT, NANP, RAB33B, ZNF346, UBE2D3, DARS1, MPC2, DCAF6, CEP350, WDR27, C6orf120, ZFP91, LPXN, SRSF10, CCNC, RBM15, BCAR3,
POLG, ERGIC2, RPS28, NDUFA7, LTV1, VDAC3, SLC12A2, CDC20, AGL, PLOD2, RPS6, LIN7C, LSM14A, FBXO31, ASPH, XPC, LSM3, JOSD2, GPBP1, METTL26, HSPA4, C6orf89, SHPRH, NFYC, TAB3,
ZNF839, CDC25B, PPP6R3, CAND1, NPTN, ZNF414, TMEM18, TRAPPC2, OFD1, CENPB, INTS13, FGFR1OP2, ATF7-NPFF, ATF7, ETF1, WDR77, ATP5PB, SAXO1, RRAGA, SACM1L, STRIP1, CNP, GGNBP2, MICU2, TGOLN2,
SPDL1, MICOS10-NBL1, MICOS10, RPS15, C5orf24, GORASP2, GMPPA, NPAS4, MRTFB, SNX5, MGME1, SMARCC2, C1orf74, FAM76A, DDHD2, ZNF286A, SIPA1L1, SLC35B4, IKZF5, ACADSB, SMG7, SUGP1, MAU2, HSBP1, PLEKHG2,
SEC22C, NKTR, PGK1, USP47, RNPC3, PPP1R2, PPEF1, DCTN2, POLR3E, AGA, PDRG1, GRB2, CCDC77, AGBL3, MED1, FOXO3B, THAP1, CSDE1, WBP4, ELF1, DBR1, B4GAT1, KIAA1191, RPS29, WDR6,
DCT, GPATCH3, VMAC, NDUFA11, PHF12, SMARCA5, ASH2L, ZNF850, RPL17-C18orf32, RPL17, DHX37, PXMP2, POLE, GID8, DIDO1, CHUK, HASPIN, NSUN3, DHFR2, SRP19, ZMYM3, ANKRD13C, MAK16, LTA4H, GGA1,
CFAP418, IFRD1, CLPTM1, FAM135A, ZNF512B, CCNJ, RC3H2, SEC63, DNAJA3, LASP1, ZBTB2, MTRNR2L8, TTC32, FMC1-LUC7L2, FMC1, HSPH1, PRMT5, MICU3, LSM8, HSPA6, TZMP1, AHCTF1, YOD1, ZFC3H1, THAP2,
CCNT1, ANAPC4, KPNA2, SLC44A1, BZW1, GSTA4, PAXBP1, POP7, SMC4, IFT80, PARPBP, NUP37, DPP9, RAB1B, THADA, ADAT1, PIGW, MYO19, RBPJ, HERPUD2, UPF3A, CUL5, RBM26, CHST7, KNL1,
RPS2, RMI1, HNRNPK, TAB2, PFKFB2, ERLIN2, NCOA7, DNTTIP2, TADA3, ARPC4-TTLL3, ARPC4, ZNF317, GRWD1, FUBP1, DNAJB4, IMP3, HMGN4, PPM1G, GDI2, ADNP, OR1F1, ATAD3A, EIF4A3, METTL16, MTRNR2L2,
RPL7A, MED22, RCC1, SUV39H1, TIA1, CHIC2, ATF4, SHF, BCAS3, HELLS, CCDC107, ERICH6, KBTBD6, SLU7, EIF4A2, SSR4, IDH3G, EMD, PMF1-BGLAP, PMF1, ABI1, SRRT, USP54, UBE2D2, VMP1,
PTRH2, CREBZF, MFSD8, CARMIL1, ABHD18, GGH, ADISSP, MOB1B, XKR7, INKA2, DDX20, PSMB2, CNPY2, SMNDC1, KIN, ATP5F1C, SNAP25, DRG1, SREK1, GPR19, PTPN1, INTS9, HMBOX1, AURKAIP1, YY1,
NFATC3, SPRTN, EXOC8, TMEM183A, RFC3, IQSEC3, DMXL1, CCT5, ATPSCKMT, ZNF614, RPS7, SMDT1, BROX, AIDA, PARP2, CHURC1-FNTB, CHURC1, PDPR, H4C8, THAP7, NBPF12, MOB1A, NBPF11, RPS3A, ILF2,
NRBF2, DZIP3, CIP2A, KAZALD1, SLC39A9, ERH, MAGOHB, RPL26, CHST12, SIRT5, MAP3K7, PPP1R12A, FASTKD2, RAPGEF6, SPATA33, ALOXE3, NPRL3, RPS15A, NKRF, GTF2A1, TLK2, WASHC4, WDR44, SNRPC, CYC1,
PCMTD1, SLC27A4, SAP18, FBN1, MTRF1L, MRPS18B, ZNF302, TFRC, SLC39A7, RXRB, BUB1B, IFT74, PABIR1, MRPS14, CPLX2, ZNF420, TSPYL1, DSE, PRDX4, PHF5A, ACO2, FUNDC2, ZNF136, ZNF566, COMTD1,
EXOSC10, MTERF1, SETDB2, COPS3, CAB39L, HTR5A, PSMD2, CCDC83, ATP5MC1, TTC14, NPM1, TAF1D, BKGD, FANCC, FRA10AC1, FZD6, TARDBP, YIPF3, POLR1C, NOP16, HIGD2A, BCLAF1, MRE11, ANKRD49, TLK1,
RPGRIP1L, FTO, NANS, CLP1, EPHB3, TMEM127, CIAO1, POLR2E, NUDT19, ZNF790, ZNF345, UPF3B, SLC25A28, TBC1D5, NAA60, CYB561D1, SRSF5, PRTG, SNX18, PTGR2, SEC61A1, HDAC6, SF1, AKT3, ZNG1E,
FDPS, ZNG1C, TMEM245, FKBPL, ATG16L1, SMC5, ZNG1F, ADSS2, RNASE4, ANG, TROAP, MED16, UBL3, SPC25, SETD5, RAMAC, DHX8, PAIP1, WWOX, PKIG, SMC1A, RIBC1, NSRP1, GTF2H2C_2, FUS,
HDAC10, USP53, WDR59, COL1A1, TMEM259, CCNG1, C19orf53, GTF2H2, GTF2H2C, SNAPC3, SMARCAL1, ABCC10, MYEF2, CTXN2, ANAPC5, MRPS18C, HELQ, GATAD1, ADRA1D, NOTCH2NLA, GRM4, ANKRD17, NSDHL, CETN2, AP4E1,
KBTBD7, H2AC19, H2AC18, PSMG2, CEP76, SLC25A26, SVIP, NUDT2, KIF24, ZNF582, STK38L, MTFR1L, EP400, AHCY, TXNDC9, EIF5B, ACVR2A, TCF7L2, CACYBP, ITGB1BP1, CPSF3, CCNH, LIN37, RPL23, PIH1D1,
CAMK2D, PPP1R42, NOTCH2, CLTB, TEX9, PPOX, TSC1, NUCLEOLIN, CLU, NSFL1C, SMARCD2, SLC41A3, IFT70B, SIK2, NOTCH2NLC, GFI1B, NFE2L2, CCDC88A, TIMM22, WRNIP1, ZDHHC5, NOTCH2NLB, RWDD3, ZNF219, SBNO1,
PDE8A, MYBL1, SH3GLB1, PDS5A, NMD3, ETV5, DDX19A, KSR2, RAD51D, SPOCK1, XXYLT1, ZW10, RBM45, RGPD2, RGPD1, FAM227B, DTWD1, NUF2, GRIK4, GLRA1, MAP4K5, ATL1, RGPD6, CENPC, H2BC18,
ZNF829, ZNF568, RGPD8, RGPD5, FADD, SNRPG, SDK1, PRPF4, CDC26, STK17A, PIBF1, DIS3, TMEM107, VIPAS39, AHSA1, MTHFD1, MCCC2, NDUFB6, MGAT5B, CLPB, TSPYL4, PTPMT1, CELF1, AHCYL1, SUGT1,
CETN3, RHOC, CCR7, CHD1L, RPP38, B9D1, PACS2, BRF1, SNAP29, PI4KA, KCNH1, TRIM37, KRIT1, ANKIB1, PRKDC, MCM4, MYSM1, CHGB, CRH, ZWILCH, RPL4, MRPL12, CCN2, EFHD1, REV3L,
TRAPPC3, ZNF559-ZNF177, ZNF559, SEMA3C, CAPN7, OSBPL11, OPA1, GCLM, ZNF697, PPM1D, RPL23A, MTF2, FAM133B, DPY19L4, SNRPE, PDS5B, HUS1, ZFP30, CYREN, OMA1, DAB1, GRIN2A, SNRNP70, USP3, RAD54L2,
DCAF10, CTNNB1, RBM48, PEX1, HIPK1, ADRA1B, AGO2, TMEM41A, COQ2, CILK1, TMX4, SLC24A1, INTS14, NSG2, CEMIP, SERBP1, FOXJ3, STAM2, ATPAF1, MRPL44, EXO5, PAFAH2, METTL8, DCAF17, GNAI1,
ZBTB25, ZBTB1, PGBD2, SPATA20, RALBP1, DMAP1, TP53RK, TRA2A, SCRT2, BDH1, ABCD3, INO80, ARHGAP35, KCTD14, IFT70A, WRAP53, TP53, TLCD1, LSM11, CNNM2, MRPL38, PPP1R3B, PPARD, SPG21, ZNF384,
SCAMP4, ADAT3, DCAF8, DFFA, LZTS3, SAR1A, ALG10B, SCRT1, PEX3, ADAT2, CAMK2G, RET, PTK6, CD320, IFT46, CFDP1, STX16, NKAP, EPHA4, HMGB1, ASNSD1, ASDURF, SLC35A5, CBLN2, ATG3,
CCNL1, PSMF1, CIAO3, SRRM3, RSL24D1, NBN, HECTD2, BCAS4, TOE1, MUTYH, CLTC, ATXN2L, ZNF527, ATR, COMMD2, TP53BP2, SLC39A13, WDR41, METTL2B, LPIN3, SYT17, NAPEPLD, DTWD2, SCAND1, NUDT4B,
NOC3L, PLEKHM3, XTBD1, TXNL1, CPSF1, ZNF609, TFIP11, STEAP2, GBA1, CHERP, H4C15, H4C14, MED23, MAPKAPK5, ARHGAP29, TSEN15, NUDT5, CDC123, ZNF185, RAD52, ITGB2, USP39, POLR2B, NOA1, CFAP53,
SLX9, PSPH, POLR1F, CCT6A, B4GALT7, SLC12A9, FOCAD, NOG, TM7SF3, STAG1, RNF19A, RNF121, LOC100133315, GPCPD1, PYROXD1, NOD1, H2BC21, H2AC20, PLD2, BNIP1, SOWAHC, SEPTIN10, MFAP3, FAM114A2, BCAP31,
ABCD1, ATAD2, CDC73, USPL1, ANXA5, MND1, TTC3, PIGP, HOMER1, IL18R1, DR1, XRRA1, SPCS2, BET1, RTL8B, KMT2A, SLC36A1, NREP, NMNAT1, LZIC, ZNG1B, CALM2, WDR38, PSMD10, MAP10,
ATG4A, SMAD5, ARHGAP22, HNRNPH1, DCLRE1B, AP4B1, SRGAP1, APP, TCTN1, TCF3, RBBP8, ITGB3BP, EFCAB7, TANC1, ARL4A, MAPK8IP2, PIK3R2, HES3, TUT4, MRPL40, MET, HIRA, RPL24, ARNT2, CYP2R1,
VTA1, NMBR, SPTY2D1, HOXD8, GARS1, SH3RF3, TCAF2, KMT5B, DMTF1, TGFB1, GNG11, AADAT, TMEM106B, ZNF843, PEBP1, NRG1, NFAT5, PTPRE, POLR3G, PDE5A, MBLAC2, TMEM65, FMNL3, CNEP1R1, HNRNPA3,
FGF18, BARHL1, STAG2, PIK3R3, TRIP4, SSBP2, CCDC85A, TNPO1, ING3, ZNF862, SMARCC1, PIP4P2, FCSK, FCHO2, RBM4B, NUDT4, FANK1, COX7B, RNF7, PTGES3, EIF2D, INTS15, VPS36, REPS1, MRPL39,
PALS1, COPS7B, CFAP69, TATDN3, NSL1, PSMG1, NDUFAF6, GET4, SSBP1, ASB6, ADAM22, CAMSAP2, C7orf25, TIGD1, MAML2, EIF4E2, HSPA13, H3C15, H3C14, RBIS, EIF1AD, BANF1, SLC9A7, COA6, ANKRD36C,
ARHGEF12, UMAD1, PABPC4, KLHL27, TDRD7, PELI1, OXR1, BDNF, PSMD14, ACBD4, YBEY, MCM3AP, RPL9, LIAS, ALKBH2, ATRN, TTLL7, TPM1, MAP3K20, SLC35F5, TMEM71, PHF20L1, ALCAM, PRKRA, PJVK
